# DESCHLOROEPIBATIDINE

Organism: Homo sapiens
Source: Probes & Drugs

Targets (5):
- CHRNA2 (cholinergic receptor nicotinic alpha 2 subunit): cellular pActivity 8.48
- CHRNA3 (cholinergic receptor nicotinic alpha 3 subunit): cellular pActivity 6.44
- CHRNA4 (cholinergic receptor nicotinic alpha 4 subunit): biochemical pActivity 10.7; cellular pActivity 5.44
- CHRNB2 (cholinergic receptor nicotinic beta 2 subunit): biochemical pActivity 10.7; cellular pActivity 5.44
- CHRNB4 (cholinergic receptor nicotinic beta 4 subunit): cellular pActivity 6.44
